Organism: Homo sapiens
Source: Alliance of Genome Resources disease annotations
Evidence codes: IAGP association of genotype and phenotype; IEA electronic annotation

Associated genes (2):
- HMGCL: implicated, IAGP | implicated via orthology, IEA based on Y71G12B.10 (Cel)
- HMGCLL1: implicated via orthology, IEA based on Y71G12B.10 (Cel)

Disease: 3-hydroxy-3-methylglutaryl-CoA lyase deficiency
An amino acid metabolic disorder characterized by metabolic acidosis without ketonuria, hypoglycemia, and a characteristic pattern of elevated urinary organic acid metabolites, including 3-hydroxy-3-methylglutaric, 3-methylglutaric, and 3-hydroxyisovaleric acids that has material basis in homozygous or compound heterozygous mutation in the HMGCL gene on chromosome 1p36.11.
Identifier: DOID:0070541
Synonyms: 3-hydroxy 3-methyl glutaric aciduria; 3-hydroxy-3-methylglutaric aciduria; 3-hydroxy-3-methylglutaryl-coenzyme A lyase deficiency; 3-hydroxyl 3-methyl glutaric aciduria; deficiency of hydroxymethylglutaryl-CoA lyase; HMGCLD
Parent terms: is a autosomal recessive disease; is a amino acid metabolic disorder
